# pattern recognition receptor signaling pathway

Organism: Drosophila melanogaster
Source: Gene Ontology annotations
Aspect: biological process
Evidence codes: IDA direct assay; ISS sequence or structural similarity

The series of molecular signals initiated by a ligand binding to a pattern recognition receptor (PRR), and ending with the regulation of a downstream cellular process, e.g. transcription. PRRs bind pathogen-associated molecular pattern (PAMPs), structures conserved among microbial species, or damage-associated molecular pattern (DAMPs), endogenous molecules released from damaged cells.

Genes annotated directly (3):
- GNBP3 (Gram-negative bacteria binding protein 3): involved in, ISS
- GNBP1 (Gram-negative bacteria binding protein 1): involved in, IDA PMID:10827089
- GNBP2 (Gram-negative bacteria binding protein 2): involved in, ISS

Further genes annotated to more specific terms (27):
ben bsk cGlr1 cGlr2 Diap2 Dredd ECSIT eff Fadd foxo hep IKKbeta IKKepsilon imd Jra kay key mir-308 Myd88 PGRP-LC PGRP-LE Rel Sting Tab2 Tak1
Toll-7 Uev1A

Identifier: GO:0002221
Synonyms: pathogen receptor signaling pathway; pathogen receptor signalling pathway; PRR signaling pathway
Parent terms: is a innate immune response-activating signaling pathway
Child terms with annotated genes: cell surface pattern recognition receptor signaling pathway (3); cytoplasmic pattern recognition receptor signaling pathway (6); peptidoglycan recognition protein signaling pathway (20)
